Apoptosis Activator 2
Homo sapiens, Probes & Drugs

Targets (18):
- ACHE (acetylcholinesterase (Yt blood group)): biochemical pActivity 4.32
- ALDH1A1 (aldehyde dehydrogenase 1 family member A1): biochemical pActivity 7.3
- ALOX12 (arachidonate 12-lipoxygenase, 12S type): biochemical pActivity 4.65
- ALOX15 (arachidonate 15-lipoxygenase): biochemical pActivity 5.0
- APAF1 (apoptotic peptidase activating factor 1): biochemical pActivity 4.47
- BCHE (butyrylcholinesterase): biochemical pActivity 4.9
- CYP1A2 (cytochrome P450 family 1 subfamily A member 2): biochemical pActivity 4.9
- CYP2D6 (cytochrome P450 family 2 subfamily D member 6 (gene/pseudogene)): biochemical pActivity 5.4
- CYP3A4 (cytochrome P450 family 3 subfamily A member 4): biochemical pActivity 5.1
- F12 (coagulation factor XII): biochemical pActivity 7.17
- FFP: biochemical pActivity 4.3
- HSD17B10 (hydroxysteroid 17-beta dehydrogenase 10): biochemical pActivity 4.9
- LEF: biochemical pActivity 4.7
- MAPT (microtubule associated protein tau): biochemical pActivity 4.85
- RORC (RAR related orphan receptor C): biochemical pActivity 4.45
- TDP1 (tyrosyl-DNA phosphodiesterase 1): biochemical pActivity 7.15
- TP53 (tumor protein p53): biochemical pActivity 5.0
- TSHR (thyroid stimulating hormone receptor): biochemical pActivity 4.4
